Organism: Homo sapiens
Source: Harmonizome dataset HMDB Metabolites of Enzymes
Set type: metabolite
Association: protein-metabolite associations by manual literature curation
Measurement: association by literature curation

Genes (34):
- PNLIP (pancreatic lipase)
- DGAT1 (diacylglycerol O-acyltransferase 1)
- LIPA (lipase A, lysosomal acid type)
- DGAT2 (diacylglycerol O-acyltransferase 2)
- MGLL (monoglyceride lipase)
- APOA4 (apolipoprotein A4)
- CD36 (CD36 molecule (CD36 blood group))
- LPL (lipoprotein lipase)
- LIPF (lipase F, gastric type)
- SLC27A1 (solute carrier family 27 member 1)
- CES1 (carboxylesterase 1)
- CPT1A (carnitine palmitoyltransferase 1A)
- CPT1B (carnitine palmitoyltransferase 1B)
- LIPG (lipase G, endothelial type)
- CETP (cholesteryl ester transfer protein)
- APOB (apolipoprotein B)
- PNPLA4 (patatin like domain 4, phospholipase and triacylglycerol lipase)
- MOGAT3 (monoacylglycerol O-acyltransferase 3)
- LIPE (lipase E, hormone sensitive type)
- PLB1 (phospholipase B1)
- APOC3 (apolipoprotein C3)
- APOE (apolipoprotein E)
- APOA5 (apolipoprotein A5)
- P4HB (prolyl 4-hydroxylase subunit beta)
- PNLIPRP2 (pancreatic lipase related protein 2 (gene/pseudogene))
- MTTP (microsomal triglyceride transfer protein)
- PNLIPRP1 (pancreatic lipase related protein 1)
- MOGAT2 (monoacylglycerol O-acyltransferase 2)
- CPT2 (carnitine palmitoyltransferase 2)
- LIPC (lipase C, hepatic type)
- MOGAT1 (monoacylglycerol O-acyltransferase 1)
- CEL (carboxyl ester lipase)
- APOA1 (apolipoprotein A1)
- PNPLA3 (patatin like domain 3, 1-acylglycerol-3-phosphate O-acyltransferase)

Set: TG(24:0/20:5(5Z,8Z,11Z,14Z,17Z)/22:5(7Z,10Z,13Z,16Z,19Z))
Link: http://www.hmdb.ca/metabolites/HMDB47650
